# MICOS complex

Organism: Rattus norvegicus
Source: Gene Ontology annotations
Aspect: cellular component
Evidence codes: IBA biological aspect of ancestor; IEA electronic annotation; ISO sequence orthology

Mitochondrial inner membrane complex involved in maintenance of crista junctions, inner membrane architecture, and formation of contact sites to the outer membrane. In Saccharomyces cerevisiae the complex has six subunits: MIC10, MIC12, MIC19, MIC26, MIC27, and MIC60.

Genes annotated directly (9):
- Apoo (apolipoprotein O): part of, IEA; IBA; ISO
- Apool (apolipoprotein O-like): part of, IEA; ISO
- Apool2 (apolipoprotein O-like 2): part of, IEA
- Chchd10 (coiled-coil-helix-coiled-coil-helix domain containing 10): part of, ISO
- Chchd3 (coiled-coil-helix-coiled-coil-helix domain containing 3): part of, IEA; ISO
- Chchd6 (coiled-coil-helix-coiled-coil-helix domain containing 6): part of, IEA; ISO
- Immt (inner membrane mitochondrial protein): part of, IBA; ISO
- Micos10 (mitochondrial contact site and cristae organizing system subunit 10): part of, IEA
- Micos13 (mitochondrial contact site and cristae organizing system subunit 13): part of, IBA; IEA; ISO

Identifier: GO:0061617
Synonyms: Fcj1 complex; MINOS complex; mitochondrial contact site and cristae organizing system; MitOS complex
Parent terms: is a inner mitochondrial membrane protein complex
